seminiferous tubule lumen
Danio rerio, ZFIN single-gene phenotypes, by affected structure or process

Lumen of the seminiferous tubule.  Mature sperm is stored in the tubular lumen.

Identifier: ZFA:0005884
Parent terms: is a anatomical entity; is a anatomical space; part of seminiferous tubule
Aspect: zebrafish anatomy

Genes whose perturbation gives this phenotype (1):
- gh1 (growth hormone 1): (hypoplastic) gh1<umo9/+> (AB) ZDB-PUB-190123-5
